Organism: Homo sapiens
Source: Harmonizome dataset GeneRIF Biological Term Annotations
Set type: biological term
Association: gene-biological term associations from literature-supported statements describing functions of genes
Measurement: association by literature curation

Genes (100):
CD24, TNF, PLA2G7, NEDD8, BMP2, E2F7, GADD45G, LPL, GADD45A, LCP1, COMT, PECAM1, URGCP, EGR1, CRTAP, CD151, TSPYL2, FLOT1, CD44, BIRC2, PPARA, CAV1, ACTR3, KLF2, KLF4,
BCHE, LAMC2, CLEC10A, TBL1X, ID3, ING1, BRMS1, KEAP1, BCL2A1, AKT1, ADIPOR1, ADRB1, ELN, RIGI, PIK3CG, CALHM1, AR, PTBP1, BDKRB2, MTHFR, ILK, PDCD1, PTGS2, ANXA1, TBL1XR1,
SP1, SERPINE1, TTF2, SOD1, ASPA, IGFBP2, LGALS3BP, PRKD1, TRIM21, EP300, NHERF1, GSK3B, ADRB2, MIR145, ACLY, CTNNB1, PROK1, SELPLG, MAPK14, MYC, BCL2, BCL2L1, ADAM10, NR3C1, CARD11,
TP53, ACOT8, RELA, NFKB2, COL1A1, RECQL4, IL18, FLOT2, ADAM17, REN, HPSE, PRKD2, TPO, UBASH3B, LRRK2, CD47, ID2, CRYAA, BRCA1, BRAF, BECN1, NOTCH1, CDK2, CNTN1, ACTR2

Gene set: importantly
